Set: H3K9ac fibroblast of dermis hg19
Species: Homo sapiens
Database: Enrichr library ENCODE Histone Modifications 2015
Set type: genes marked by a histone modification in a cell type, from ChIP-seq
Resource: http://genome.ucsc.edu/ENCODE/downloads.html

Genes (2000):
A2M, AAGAB, ABCB7, ABCD3, ABCG2, ABHD14B, ABL2, ABT1, ABTB1, ACACA, ACAD9, ACBD6, ACP6, ACTG1, ACVR1, ACVR2A, ACY1, ADAM15, ADAM32, ADAMTS7, ADAMTSL5, ADGB, ADNP2, ADPGK, ADPRM,
AFG2A, AFG3L2, AFTPH, AGMO, AGT, AHCTF1, AHSA1, AIFM1, AIM2, AIMP2, AK9, AKAP5, AKAP7, AKAP9, AKIRIN2-AS1, AKR1B15, AKR1E2, ALG10B, ALG11, ALG8, ALKBH6, AMER1, AMIGO2, AMN1, AMZ2P1,
ANAPC10, ANAPC7, ANKEF1, ANKRD11, ANKRD13D, ANKRD16, ANKRD26, ANKRD31, ANKRD40, ANKRD53, ANXA4, AP1M1, AP2A1, AP3B1, AP3M1, AP5B1, APAF1, APH1B, APOL6, APOM, APTX, AREL1, ARFIP2, ARG2, ARHGAP11A,
ARID3B, ARID4A, ARID4B, ARL16, ARL2, ARL2-SNX15, ARL4A, ARL5B, ARL6, ARMC7, ARMH4, ARRDC1-AS1, ARRDC4, ARTN, AS3MT, ASAH2B, ASB4, ASCC2, ASF1A, ASF1B, ASH2L, ASPHD1, ASPSCR1, ASTE1, ATAD1,
ATAD3A, ATF4, ATF6, ATG2B, ATP5MC1, ATP5MC2, ATP5ME, ATP5MK, ATP5PB, ATP6V0D1, ATP6V1E1, ATP8A1, ATP8B4, ATRIP, AUNIP, AURKA, AVL9, B3GNT9, B9D2, BAIAP2, BATF2, BBOF1, BCAS3, BCL11A, BCL2,
BCL2L13, BCO1, BCOR, BCR, BHMT2, BIRC3, BLTP2, BMS1P4, BNIP1, BOD1L1, BORA, BPHL, BRD9, BRF1, BRF2, BRPF3, BSCL2, BSDC1, BST1, BTBD7, BTBD9, BTD, BTF3P11, BTN3A2, BUB1,
C11ORF48, C11orf52, C12orf75, C14orf93, C16orf46, C16orf86, C17orf107, C18ORF21, C19orf44, C1GALT1C1, C1orf174, C1orf220, C1orf35, C1orf52, C2CD3, C2orf68, C3orf62, C4orf17, C4orf36, C5orf22, C8orf48, C9orf78, CACFD1, CAMKMT, CAMTA2,
CAP1, CAPG, CAPRIN2, CAPS2, CAPZA1, CARD16, CARD8-AS1, CARINH, CARMIL1, CARMIL3, CASK, CASP8AP2, CASS4, CASTOR1, CAT, CATSPERB, CATSPERE, CBX6, CBX7, CBX8, CBY1, CCDC110, CCDC122, CCDC124, CCDC13,
CCDC134, CCDC138, CCDC149, CCDC157, CCDC163, CCDC169, CCDC169-SOHLH2, CCDC171, CCDC180, CCDC24, CCDC28A, CCDC28B, CCDC34, CCDC38, CCDC39, CCDC57, CCDC9, CCNE2, CCNK, CCS, CCSAP, CCT7, CCZ1, CD83, CDC14A,
CDC20B, CDC23, CDC26, CDC40, CDC50CP, CDCA4, CDH24, CDIN1, CDK11A, CDK11B, CDK19, CDK2AP1, CDKL5, CDYL2, CEBPZ, CENATAC, CENPBD1P, CENPH, CENPK, CENPS, CENPS-CORT, CEP104, CEP131, CEP135, CEP162,
CEP290, CEP43, CEP70, CEP76, CEP78, CEP83, CERK, CERS5, CFAP20DC, CFAP263, CFAP300, CFAP65, CFAP68, CFH, CFI, CH25H, CHAC1, CHAC2, CHCHD1, CHCHD5, CHD3, CHERP, CHIC1, CHKB, CHKB-CPT1B,
CHSY3, CHTF18, CIMAP1C, CIMAP3, CIMIP6, CIPC, CIZ1, CLASP1, CLBA1, CLCN3, CLCN4, CLCN7, CLDN23, CLP1, CLPTM1L, CLXN, CMC1, CMKLR2, CMTM7, CMYA5, CNOT3, CNP, CNPY4, COA1, COA4,
COA6, COA7, COG1, COIL, COL14A1, COL8A1, COPB1, COPG1, COPS2, COPS3, COPS7B, COPZ1, COQ4, COQ9, CORO1B, COX11, COX6A1, COX7A1, CPAP, CPE, CPLANE2, CPT1C, CPTP, CRAT, CREBL2,
CREG1, CRELD1, CRELD2, CRIPT, CRPPA, CRYL1, CSDC2, CSPG4, CSTF1, CSTF2, CSTF2T, CTDP1, CTH, CTLA4, CTNS, CTSC, CTSV, CUEDC1, CUL4A, CUTC, CXCL2, CXCL3, CYB561, CYB561A3, CYB561D1,
CYB561D2, CYB5A, CYB5D2, CYB5R1, CYB5R2, CYBC1, CYP26B1, CYP2U1, CYP39A1, CYP7B1, CYRIB, DAD1, DALRD3, DAPK1, DAW1, DCAF15, DCDC1, DCK, DCTN5, DCTN6, DCUN1D2, DDO, DDX12P, DDX19A, DDX23,
DDX31, DDX42, DDX49, DDX50, DDX51, DDX6, DDX60, DEAF1, DEF6, DENND2C, DENND6B, DEPDC5, DERL2, DESI1, DFFB, DGAT2, DGCR6L, DHRS4L1, DHX38, DHX57, DHX58, DISP1, DLX6, DMAC2L, DMXL1,
DNAAF10, DNAAF3, DNAH12, DNAH6, DNAH7, DNAI3, DNAJA3, DNAJC12, DNAJC19, DNAJC24, DNAJC27, DNAJC27-AS1, DNAJC28, DNAL1, DNALI1, DNTTIP2, DOK1, DOLK, DPM1, DPP9, DPY19L1, DPY19L2P3, DPY30, DRP2, DST,
DTWD2, DTX3, DUS2, DUS4L, DUSP26, DUSP3, DXO, DYNC2I2, DYNLRB1, DYNLRB2, DYRK3, DZANK1, ECT2L, EDF1, EDRF1, EEF1AKMT2, EEF1D, EFCAB10, EFCAB13, EFCAB6, EFNA4, EGLN3, EHHADH, EHMT1, EIF3B,
EIF4ENIF1, EIF5, ELAC2, ELAPOR1, ELL3, ELMOD3, ELOC, EMC3, EMC7, EMC9, EMD, EME2, ENDOV, ENKD1, ENO1-AS1, ENO4, ENSA, ENTPD3-AS1, ENTPD5, EPG5, EPHA3, EPHA5, EPHX1, ERAL1, ERCC1,
ERCC6, ERCC6L2-AS1, EREG, ERG28, ERGIC3, ERICH6, ERN1, ERP29, ERP44, ESM1, EVX2, EXOSC1, EXOSC5, EXOSC7, EXOSC8, FAF1, FAM114A2, FAM117B, FAM131B, FAM13A, FAM13A-AS1, FAM13B, FAM156A, FAM161B, FAM167A,
FAM167B, FAM168A, FAM184A, FAM185A, FAM216A, FAM3A, FAM91A1, FAN1, FAT4, FBXL19-AS1, FBXL22, FBXL8, FBXO16, FBXO25, FBXO38, FBXO4, FBXO40, FBXO45, FBXO47, FBXO48, FCF1, FCHSD1, FCSK, FDXR, FER1L5,
FGF10, FGF14, FGF14-IT1, FGFR1OP2, FGGY, FGL2, FHIP1B, FIG4, FILIP1, FKBP10, FKBP15, FKBP1B, FKBP5, FKRP, FKTN, FLJ34208, FLJ37035, FLJ40852, FLVCR1, FLVCR1-DT, FMO4, FMO5, FMOD, FNTA, FOS,
FOXO1, FPGT, FPGT-TNNI3K, FRA10AC1, FRAT1, FRK, FRMD5, FRMD8, FRY, FTL, FUT2BP, GABARAP, GABPB1-IT1, GABPB2, GADD45G, GALK2, GALNT6, GAN, GARIN5A, GATA6, GATAD2A, GATD1, GBGT1, GBP1P1, GBP2,
GCN1, GDPD4, GDPD5, GET3, GFOD2, GFUS, GGH, GGT7, GHR, GIN1, GK, GLI4, GLMN, GLOD4, GLRX, GLT8D1, GLYCTK, GM2A, GMCL1, GMDS, GNPTG, GNS, GOLPH3L, GOLT1B, GOT1,
GPAA1, GPALPP1, GPAM, GPATCH11, GPATCH4, GPR3, GPR68, GPRASP3, GPS1, GRAMD1B, GRIK1, GRIPAP1, GRM8, GSAP, GSDMC, GSTCD, GSTM4, GSTZ1, GTF2F1, GTF2H3, GTF2I, GTF3C4, GTPBP10, GUSBP5, H2AC17,
H2AC20, H2AC25, H2AC8, H2BC14, H2BC18, H2BC6, H4C8, H6PD, HAAO, HACD1, HACD3, HACL1, HADHA, HADHB, HAPLN3, HAR1B, HASPIN, HBP1, HCCS, HDAC1, HDAC11, HDAC3, HDHD2, HEATR5B, HECTD2,
HERC3, HEXA, HEXA-AS1, HEXD, HEXIM2, HGS, HILPDA, HIP1, HIVEP2, HMGA1, HMGN2, HMSD, HOMER2, HOTTIP, HOXA13, HOXA5, HOXD11, HP1BP3, HPGD, HPS3, HR, HRH1, HSD17B11, HSDL2, HSP90AB4P,
HSPA1L, HSPA6, HTR7P1, HYAL3, HYI, HYKK, IBTK, ICAM1, ICE1, IDH3B, IDUA, IFI6, IFIH1, IFIT3, IFT172, IFT22, IFT52, IFT56, IFTAP, IGF1, IKBKB, IKBKG, IL13RA2, IL17D, IL17RC,
IL1B, ILF2, IMPDH1, INAVA, INE1, ING4, INO80, INPP5J, INSR, INTS12, INTS13, INTS14, INTU, IQCH, IRAK4, IRGQ, IRX3, ISG20, IST1, ISY1, ISY1-RAB43, ITFG1, ITGB1BP1, JAK3, JAZF1,
JAZF1-AS1, JMJD4, JMJD6, JOSD1, JPH1, JRKL, JUNB, KAT6B, KATNIP, KAZALD1, KBTBD2, KBTBD4, KCNAB2, KCNJ18, KCNJ6, KCNMB2, KCNQ5, KCNT2, KCTD13, KCTD14, KCTD4, KCTD7, KIAA0319, KIAA0319L, KIAA0408,
KIAA0825, KIAA1328, KIAA1586, KIF11, KIF16B, KIF20A, KIF26B, KIF7, KIF9, KLHDC4, KLHDC9, KLHL13, KLHL18, KLHL28, KLHL42, KMO, KMT5C, KPNA5, KPNB1, KPTN, KRIT1, KRT10-AS1, KRTAP21-3, KRTCAP2, KTN1,
KTN1-AS1, LAGE3, LARP6, LARP7, LBX2, LCMT1, LCOR, LDAH, LENG1, LGALS8-AS1, LHFPL1, LIG1, LIMA1, LIN52, LIN7C, LINC00111, LINC00161, LINC00189, LINC00471, LINC00954, LINC01530, LINC01816, LINC02872, LINC02908, LINC02913,
LLPH, LMBR1, LMNTD1, LNP1, LNPEP, LNX2, LOC100009676, LOC100128822, LOC100130522, LOC100130557, LOC100130855, LOC100130987, LOC100132273, LOC100132352, LOC100133957, LOC100144602, LOC100144603, LOC100240735, LOC100268168, LOC100287015, LOC100288069, LOC100288974, LOC100289178, LOC100289511, LOC100294362,
LOC100379224, LOC100499227, LOC100505622, LOC100505648, LOC100505681, LOC100505738, LOC100505782, LOC100505854, LOC100506023, LOC100506083, LOC100506085, LOC100506314, LOC100506385, LOC100506472, LOC100506930, LOC100506994, LOC100507127, LOC100507462, LOC100507589, LOC100859930, LOC139201, LOC144486, LOC148413, LOC148709, LOC150776,
LOC152217, LOC202781, LOC219347, LOC254128, LOC255130, LOC255512, LOC283392, LOC283481, LOC284276, LOC284385, LOC284440, LOC284648, LOC284798, LOC284837, LOC286189, LOC338758, LOC339807, LOC340037, LOC375190, LOC375196, LOC386758, LOC387723, LOC389765, LOC399815, LOC400456,
LOC400752, LOC439994, LOC440028, LOC641298, LOC642852, LOC643770, LOC644145, LOC644554, LOC645513, LOC646626, LOC646999, LOC654342, LOC728024, LOC728084, LOC728613, LOC728743, LOC728752, LOC728819, LOC729852, LOXL3, LPCAT3, LPCAT4, LPIN3, LPP-AS2, LRATD1,
LRBA, LRFN3, LRIF1, LRP1B, LRRC37A3, LRRC4C, LRRC58, LRRC75B, LRRC8B, LRRFIP2, LRRIQ3, LRRK1, LRRN3, LRWD1, LSM7, LXN, LY6E, LY6E-DT, LY6S-AS1, LYN, LYPD5, LYRM2, LYRM4, LYRM7, MACO1,
MAGI1, MAGI2, MAN2C1, MANEA, MANSC1, MAP3K13, MAP3K7, MAP6, MAP7, MAPRE3, MARCHF4, MARCHF7, MAU2, MAZ, MBD3L1, MBOAT1, MBTPS1, MCAT, MCC, MCCC2, MCEE, MCFD2, MCM5, MCPH1, MDK,
MDP1, MECOM, MECR, MED1, MED25, MED28, MED7, MED8, MESP1, METTL21A, METTL23, METTL25, METTL26, METTL27, MEX3A, MFAP3, MFSD11, MGC12916, MIA2, MIA3, MIB1, MICALL2, MIPOL1, MIR103A1, MIR1203,
MIR152, MIR199B, MIR212, MIR2682, MIR3165, MIR3197, MIR3618, MIR3926-1, MIR3926-2, MIR3936HG, MIR4289, MIR4439, MIR4668, MIR4683, MIR4711, MIR4731, MIR4741, MIR4748, MIR4792, MIR4797, MIR497HG, MIR564, MIR636, MIR648, MIR663A,
MIR760, MIRLET7C, MIRLET7F1, MIS18A, MKNK1, MLF1, MLLT10P1, MLPH, MMACHC, MMP15, MOAP1, MOCOS, MOCS2, MORC4, MPHOSPH10, MPI, MRM2, MRM3, MRPL10, MRPL13, MRPL14, MRPL2, MRPL20, MRPL27, MRPL46,
MRPL47, MRPL55, MRPL58, MRPL9, MRPS11, MRPS12, MRPS16, MRPS21, MRPS23, MRPS27, MRPS34, MRPS7, MRRF, MSANTD4, MSL3B, MSMO1, MT1X, MTARC1, MTARC2, MTBP, MTERF4, MTFR2, MTG2, MTHFD2L, MTHFSD,
MTIF2, MTMR4, MTOR, MVD, MVK, MX1, MX2, MXD4, MYB, MYCBP, MYO1D, MYO6, MYOZ2, N4BP2, NAA15, NAA50, NAA60, NAA80, NAALADL2, NADSYN1, NAT14, NBPF3, NCAPD3, NCAPH, NCAPH2,
NCBP2, NCKIPSD, NDST4, NDUFA1, NDUFA13, NDUFA6, NDUFAF1, NDUFAF5, NDUFAF7, NDUFAF8, NDUFB11, NDUFB9, NDUFS3, NDUFS8, NECAP1, NEK11, NEK5, NEK9, NELFB, NEMP1, NEMP2, NEU3, NEURL4, NFKBID, NFS1,
NFX1, NFYA, NFYB, NHEJ1, NHLRC1, NHLRC3, NICN1, NIF3L1, NIPA1, NIPSNAP3A, NIPSNAP3B, NKIRAS1, NKRF, NLN, NMB, NME6, NMI, NMNAT1, NMRK1, NOC4L, NOL3, NOP14, NOP53, NPAS2, NPAS3,
NPAT, NPC2, NPM3, NR1H2, NR3C2, NSD1, NSUN2, NSUN5, NTNG1, NUDCD1, NUDT1, NUDT15, NUDT17, NUDT6, NUF2, NUFIP1, NUP188, NUP88, NUP93, NXT1, OCEL1, OCIAD2, OFD1, OGN, OPLAH,
OR13C3, ORC3, ORC4, ORC6, ORMDL1, ORMDL2, OSBPL7, OSCP1, OSR2, OTUD1, OXCT1, OXLD1, OXSM, OXSR1, P4HB, PAF1, PAFAH2, PAK1IP1, PAK3, PAN2, PAQR8, PARP12, PARPBP, PATZ1, PBXIP1,
PC, PCBD1, PCBP4, PCDH10, PCDH17, PCDH9, PCDHB14, PCDHGA1, PCDHGA10, PCDHGA2, PCDHGA4, PCDHGA7, PCDHGB3, PCDHGB7, PCDHGC4, PCGF1, PCID2, PCOLCE2, PCSK7, PCYT1A, PDCD1LG2, PDCD2L, PDCL3, PDE4D, PDIA3P1,
PDPK1, PDZD9, PECR, PEMT, PER3, PEX10, PEX11G, PEX13, PEX3, PEX39, PEX7, PFKFB2, PGAM5, PGLS, PGM2L1, PHAF1, PHC1, PHF10, PHF2, PHF5A, PHF7, PHKA1, PHKB, PHKG2, PHTF1,
PICK1, PIGF, PIGK, PIK3CA, PILRB, PIN4, PIR, PISD, PITPNB, PJA1, PLA2G15, PLA2R1, PLCB4, PLCD4, PLCL2, PLCXD2, PLEKHN1, PLOD1, PLOD3, PLPPR4, PLS1, PLXNA2, PMVK, PNKD, PODN,
PODNL1, POFUT1, POLD4, POLE, POLE4, POLG2, POLL, POLQ, POLR2I, POLR2K, POLR3F, POLR3H, POLR3K, POLRMT, POMK, POMT2, POP1, POP4, POP5, PORCN, POSTN, PPCS, PPIL3, PPOX, PPP1R36,
PPP1R42, PPP2R5B, PPP3CA, PPP6R2, PRDM10-DT, PRDM16, PRDX6, PRELID1, PRELID2, PREP, PREPL, PRKAA1, PRKAB1, PRKACB, PRKN, PRMT2, PRORP, PRORSD1P, PROX1, PRPF4, PRPS1L1, PRR13, PRR5-ARHGAP8, PSMA7, PSMB3,
PSMC3IP, PSMC4, PSMC5, PSME3, PSMG1, PSRC1, PTBP1, PTCD2, PTCH2, PTER, PTGR2, PTK2, PTK2B, PTMS, PTN, PTPA, PTPN23, PTTG1, PUDP, PUM3, PWP1, PXT1, PYCR1, PYCR2, PYGO1,
QPCTL, QRSL1, QSER1, R3HDM1, RAB11FIP3, RAB15, RAB1B, RAB24, RAB27B, RAB38, RAB40C, RAB4B, RAB4B-EGLN2, RAB9B, RABEPK, RABGGTA, RABL2B, RAD51, RAD51AP1, RAD54L, RAD9A, RALA, RAMAC, RANGAP1, RAP1GDS1,
RAP2C, RAPGEF2, RAPGEF6, RARA, RARS2, RASA1, RASL11B, RASSF4, RAVER1, RBBP4, RBBP8, RBKS, RBM10, RBM19, RBM26, RBM27, RBM34, RBM42, RBM4B, RCOR1, RCOR3, RDH10, RECQL, RELA, RELCH,
RETREG3, RETSAT, RFC2, RFC3, RFNG, RFWD3, RFXANK, RGN, RGS2, RGS5, RGS7BP, RIC1, RIC8B, RILP, RIMS2, RIN2, RIPK3, RIPOR3, RNF103-CHMP3, RNF113A, RNF121, RNF123, RNF135, RNF139, RNF166,
RNF170, RNF20, RNF217-AS1, RNF25, RNF43, RNGTT, RNLS, RNU5D-1, RNU5E-1, ROMO1, ROPN1L, RPA1, RPAP2, RPAP3, RPF2, RPH3AL, RPIA, RPL39L, RPP25, RPP25L, RPP38-DT, RPP40, RPS12, RPS2, RPS6KA4,
RPS6KA5, RPS6KA6, RPSAP52, RPUSD4, RRP15, RRP36, RRP7BP, RSPH1, RSPH14, RSPH3, RSPH4A, RSPH9, RTTN, RUFY1, RUSC2, S100A5, SAC3D1, SAMD12, SAMD15, SAMM50, SAP30BP, SAXO6, SBF2, SCAI, SCAMP1,
SCARB1, SCARNA16, SCD5, SCML2, SCNM1, SCO1, SCOC, SCYL2, SDF2, SDHAP1, SDSL, SEC16A, SEC24C, SELENOF, SELENOP, SEMA6A, SEMA6C, SENP3, SENP3-EIF4A1, SEPTIN7P9, SERF2, SERPINB9, SERPINB9P1, SERPINE1, SERPING1,
SESN1, SETBP1, SETD6, SETDB2, SF3B2, SFXN4, SGMS1, SGPL1, SGTB, SH2D4A, SHARPIN, SHC3, SHC4, SHISA4, SHISA5, SIGMAR1, SIRAL1, SIRT2, SIRT4, SIRT5, SKA3, SKP2, SLBP, SLC13A3, SLC15A4,
SLC16A13, SLC16A3, SLC16A4, SLC17A5, SLC18B1, SLC22A4, SLC25A19, SLC25A27, SLC25A32, SLC25A53, SLC26A2, SLC26A6, SLC27A3, SLC30A6, SLC35A3, SLC35A4, SLC35B1, SLC35E2B, SLC37A2, SLC38A12, SLC39A1, SLC39A8, SLC41A2, SLC5A6, SLC60A2,
SLC66A1LP, SLC67A2, SLC9A3-OT1, SLC9B1, SLF1, SLFN12, SLIRP-OT1, SMARCA1, SMDT1, SMG7-AS1, SMIM10, SMIM26, SMIM7, SMPD2, SMYD4, SNAI2, SNORA16A, SNORA50C, SNORD1B, SNORD45A, SNORD55, SNRNP200, SNRNP48, SNX14, SNX24,
SNX5, SOCS1, SON, SOS1, SP110, SPA17, SPAG17, SPAG5, SPAG5-AS1, SPAST, SPATA2L, SPATA32, SPATA4, SPC24, SPCS1, SPCS2, SPG21, SPHK1, SPIN2B, SPNS1, SPP1, SPPL2B, SPRYD3, SPSB3, SRD5A1,
SREK1IP1, SRGN, SRM, SRPX2, SRRT, SSBP1, SSBP3, SSTR1, ST3GAL3, ST7-OT4, STAG3L4, STAM, STARD10, STARD13, STARD4, STARD8, STIP1, STK11IP, STK32B, STK36, STOML3, STPG2, STRADB, STRIP2, STT3A,
STT3B, STX11, STX4, STXBP4, STXBP6, SUFU, SULF2, SUOX, SUPT3H, SUPT5H, SUPT6H, SUV39H2, SWSAP1, SWT1, SYCE2, SYDE2, SYF2, SYNGR1, SYNPO, SYTL4, TACC3, TADA2A, TAF2, TAF6L, TAF7,
TANC1, TAOK1, TAPT1, TATDN1, TBC1D2, TBC1D8, TBC1D8B, TBCC, TBCE, TBP, TBX6, TCN2, TCP11L2, TDG, TDRP, TECPR1, TEDC2, TEFM, TEN1, TEN1-CDK3, TENT5C, TEPSIN, TGFA, TGFB1I1, TGFBRAP1,
TGIF1, THADA, THAP10, THAP4, THAP8, THBD, THNSL1, THOC1, THOC5, THOC7, THRA, THSD1P1, TIGAR, TIGD7, TIMELESS, TIMM10B, TIMM21, TIMM29, TIMM9, TIMMDC1, TIRAP, TLE1, TLL1, TLR3, TM4SF18,
TM7SF3, TM9SF1, TMA7, TMCO1, TMED1, TMED4, TMEFF2, TMEM100, TMEM106A, TMEM106B, TMEM117, TMEM127, TMEM128, TMEM129, TMEM147, TMEM150A, TMEM154, TMEM161B, TMEM167A, TMEM169, TMEM170B, TMEM171, TMEM185B, TMEM205, TMEM220,
TMEM229B, TMEM230, TMEM243, TMEM250, TMEM26, TMEM42, TMEM45A, TMEM51, TMEM51-AS1, TMEM60, TMEM67, TMEM68, TMEM72-AS1, TMEM74, TMEM80, TMPPE, TMT1A, TMTC3, TNFAIP1, TNFRSF10A, TNFSF9, TNIK, TNRC6B, TOB2P1, TOLLIP,
TOMM20L, TOP3A, TOPBP1, TOR1A, TOX4, TP53TG1, TPGS2, TPR, TRAIP, TRAK1, TRAK2, TRAPPC13, TRAPPC2, TRAPPC2B, TRAPPC2L, TRAPPC3L, TRAPPC4, TRIAP1, TRIB3, TRIM14, TRIM25, TRIM44, TRIM56, TRIM65, TRIM9,
TRIP13, TRIP4, TRMT13, TRMT61A, TROAP, TSG101, TSPAN12, TSPAN31, TSPAN8, TSPYL3, TSR3, TTC13, TTC27, TTC28-AS1, TTC38, TTC8, TTF1, TTF2, TTI2, TTK, TTLL5, TTLL7, TTPAL, TUBA1B, TUBA1C,
TUBB2A, TUBB4B, TUBB6, TUBG1, TUG1, TUT1, TUT4, TVP23B, TWF2, TXNRD1, TYK2, TYW5, UACA, UBA6, UBA6-DT, UBE2D4, UBN2, UBXN2A, UBXN8, UCHL5, UCN2, UFD1, ULK3, UNK, UQCC3,
UQCR10, UQCRC2, URGCP, UROD, USE1, USP15, USP2, USP20, USP35, USP4, USP49, UTP25, UTS2B, VCAM1, VCF1, VMA21, VPS13B, VPS26B, VPS26C, VPS28, VPS33A, VPS4B, VPS50, VPS53, VPS54,
VPS9D1, VTI1A, WASH2P, WASHC2A, WASHC2EP, WBP1, WDFY3-AS2, WDR18, WDR45, WDR48, WDR54, WDR55, WDR5B, WDR77, WDR90, WDSUB1, WFS1, WHRN, WSB2, WWC1, XAB2, XGY2, XPC, XPNPEP2, XPO5,
XRRA1, YAE1, YIPF1, YIPF2, YJU2, YPEL4, YRDC, ZBBX, ZBED11, ZBED3, ZBED5, ZBED8L, ZBTB14, ZBTB16, ZBTB47, ZC3H12C, ZCCHC17, ZDHHC1, ZDHHC14, ZDHHC3, ZDHHC5, ZDHHC6, ZDHHC7, ZFAND4, ZFP37,
ZFP69, ZFPL1, ZFTRAF1, ZGRF1, ZIK1, ZKSCAN2, ZMIZ2, ZMYND10, ZNF10, ZNF106, ZNF112, ZNF132, ZNF134, ZNF14, ZNF142, ZNF143, ZNF16, ZNF17, ZNF174, ZNF18, ZNF213, ZNF217, ZNF23, ZNF230, ZNF252P,
ZNF252P-AS1, ZNF260, ZNF263, ZNF271P, ZNF276, ZNF284, ZNF286B, ZNF296, ZNF300, ZNF300P1, ZNF302, ZNF321P, ZNF333, ZNF334, ZNF33B, ZNF346, ZNF354C, ZNF382, ZNF384, ZNF391, ZNF396, ZNF397, ZNF408, ZNF420, ZNF43,
ZNF432, ZNF440, ZNF443, ZNF444, ZNF454, ZNF460, ZNF461, ZNF470, ZNF48, ZNF487, ZNF496, ZNF519, ZNF527, ZNF528, ZNF529, ZNF540, ZNF544, ZNF546, ZNF547, ZNF559-ZNF177, ZNF564, ZNF565, ZNF566, ZNF57, ZNF571,
ZNF577, ZNF584, ZNF592, ZNF600, ZNF613, ZNF614, ZNF620, ZNF622, ZNF623, ZNF628, ZNF652, ZNF653, ZNF660, ZNF677, ZNF680, ZNF684, ZNF696, ZNF70, ZNF702P, ZNF704, ZNF717, ZNF74, ZNF747, ZNF75A, ZNF77,
ZNF773, ZNF780A, ZNF780B, ZNF782, ZNF784, ZNF785, ZNF79, ZNF790, ZNF793, ZNF8, ZNF81, ZNF83, ZNF837, ZNF843, ZNF845, ZNF883, ZNG1C, ZNG1E, ZNHIT1, ZSCAN16, ZSCAN21, ZSCAN22, ZSCAN30, ZSWIM2, ZSWIM5
